GO term: negative cofactor 2 complex
Species: Dictyostelium discoideum
Database: Gene Ontology annotations
Description: A heterodimeric protein complex that can stably associate with TATA-binding protein on promoters, thereby preventing the assembly of transcription factors TFIIA and TFIIB and leading to repression of RNA polymerase II transcription. The two subunits, NC2alpha (Drap1) and NC2beta (Dr1), dimerize through histone fold domains of the H2A/H2B type present in the amino termini.
Identifier: GO:0017054
Parent terms: is a RNA polymerase II transcription repressor complex
Aspect: cellular component
Evidence codes: IBA biological aspect of ancestor; IEA electronic annotation

Genes annotated directly (2):
- drap1 (hypothetical protein): part of, IBA
- dr1 (hypothetical protein): part of, IEA; IBA
